WP353 Small Ligand GPCRs
Mus musculus, miEAA, miRWalk Pathways mature

microRNAs (5):
mmu-let-7b-5p mmu-miR-181a-5p mmu-miR-19b-3p mmu-miR-301b-3p mmu-miR-7b-5p
